positive regulation of neuron projection arborization
Canis lupus familiaris, Gene Ontology annotations

Any process that activates or increases the frequency, rate or extent of the process in which the anatomical structures of a neuron projection are generated and organized into branches.

Identifier: GO:0150012
Synonyms: positive regulation of neurite arborization; positive regulation of neurite branching; positive regulation of neuron projection branching
Parent terms: is a positive regulation of cell projection organization; is a positive regulation of developmental process; is a regulation of neuron projection arborization
Regulates: positively regulates neuron projection arborization
Aspect: biological process
Evidence codes: IEA electronic annotation

Genes annotated directly (3):
- FZD4 (frizzled class receptor 4): involved in, IEA
- MAP3K13 (mitogen-activated protein kinase kinase kinase 13): involved in, IEA
- WNT5A (Wnt family member 5A): involved in, IEA
